Organism: Homo sapiens
Source: miEAA, miRTarBase mature

microRNAs (1):
- hsa-miR-218-5p

microRNA set: SNHG15
